Inferior salivatory nucleus
Mus musculus, Enrichr library Allen Brain Atlas

Set type: genes expressed above or below the brain average in a brain structure
Resource: http://www.brain-map.org/

Up-regulated or higher (301):
Fmo3, Tnk2, Orc1, KIAA0430, Dach2, Naaladl1, Cdx4, Fbxo7, Lsm3, Cast, Etfrf1, Armc3, Plscr5, Zbtb25, Mtm1, Arhgap9, Thrsp, Dmrt3, Rpain, Gga3, Kcnmb1, Alkbh4, Ube2r2, Wdr81, Cd300c,
P2rx6, Mrpl22, Cd151, Gmnn, Allc, Pcyox1l, Rabepk, Pappa, Ap1ar, Diaph1, Ttc12, Dlgap5, Serpina12, Ppig, Tmem86b, C17ORF58, ZNF519, Or13g1, Art5, Fbln7, Peds1, Tmem87a, Scn9a, Vsx1, Coq10a,
Lrrc61, Kcnq4, Mtap, Gpr82, Nkrf, Gdap2, Cdkl1, Rxfp2, Gstm3, Bcas1, Kpna2, Parp2, C11ORF73, Kbtbd3, Zcrb1, Gtf2a1l, C2ORF42, Cgnl1, Hpn, Lysmd1, Batf, P2rx5, Pigo, Clpb, Gem,
Ccdc117, Cpvl, Dhrs13, Mrpl47, Blvra, Trex2, Npb, Fbxo5, Gsdmd, Mtif3, Chat, Lipe, Khk, Six6, ZNF449, Glis2, Eral1, Zmym1, Lpcat2, Tbc1d2b, Nek9, Adam9, Surf2, Gmpr, Urb2,
Paqr7, Phox2b, Fes, Tnni1, Spdya, Pias4, Rpl37, Zfp354b, Evpl, Dcun1d4, Rasip1, Igsf10, Neurog3, Ceacam19, Mrpl54, Elmod2, Mphosph9, Plcd4, Syt3, Mrpl46, Sftpc, Scaper, Cyp2u1, Cdc25c, Ddx51,
Tm2d1, Ddx59, Tigd3, Ms4a5, Zdhhc1, Idua, Trim72, Agps, Zc3hc1, Muc5b, Cdx2, Tsks, Ermp1, Kcnj1, Spata21, Hoxc11, Yeats2, Traf1, Hoxc10, Hgsnat, Krt13, Glb1l, Ankrd29, Pard3b, Mfap5,
Pdcd2l, Tmem43, Itga2, Tpra1, Or4c3, Pax8, Slc2a8, Gpsm1, Fdxr, G6pc3, Tti2, Tatdn1, Wdr5b, Klk14, Dis3, Tmem126b, Aktip, Cat, Ttk, Cmpk2, Ooep, Ptprcap, Tmprss5, LOC390937, Sgca,
Bcl2, Fermt3, Siah3, Ap2m1, Slc27a2, Col14a1, Ublcp1, Eps8l1, MAGEA11, Rel, Bche, Polg2, Phf6, Ruvbl2, Stk31, Dsc1, Tmem81, Pms2, Dtwd2, Akr1e1, Dnajc25, Tnfsf14, Pfn3, ZNF454, Aoc2,
Epm2a, Lamtor2, Adamts3, Itga9, Nbas, Nsd2, Cep152, Btbd2, Popdc3, Aqp1, Fchsd2, Nod1, Ing3, Rhbdd1, Jakmip2, Tmem80, Slbp, Zp2, Tyw2, Rpgrip1l, Vegfb, Acad11, S100g, Me1, Hjurp,
Rad1, Cenpl, Vipr2, Mrgprf, Msh2, Nr1h2, Sec31a, Mogs, Atp1b4, Prmt1, N4bp2, Zik1, Hycc1, Crebl2, Ywhaq, Golt1a, Apln, Nhlrc2, Shisal2b, Chpf, Crygn, Tmem231, Ankrd16, Tab3, Tnfrsf14,
Mapkbp1, Cep290, Ca1, Ndufs6, Spink5, Ccdc110, Fam120b, Parva, Glra4, Tmem207, Ppl, 2510039O18Rik, Mrps35, Lrrc27, Ino80d, Rpp30, Ddx52, Ccna2, Lyzl6, Lrrc26, P2ry2, Zfp30, Gpr107, Abca1, Il13ra2,
Ankrd55, Vax2, Ubr1, Mob2, Sdf2, Tmem14a, Hat1, Itpr2, Cd109, Cyb5r2, Fastkd2, Il1rl1, Plxna3, Scamp1, Ephb2, Senp5, Alms1, Tas1r1, Kcnrg, Tmem102, Sgcd, Loxl3, Scamp3, Qtrt2, Smad6,
ZNF502

Down-regulated or lower (300):
Tfap2d, Sh3yl1, Rtp2, Myod1, Mpzl3, Bpifb2, Otoa, Marveld1, Cwc15, Sergef, Catsperg2, C9ORF43, Steap3, Neurl2, Fancb, Serpina10, Gcat, Cytip, C16ORF96, Slc15a3, OR11L1, Alg9, Garin1b, Lrrc40, Crip1,
Uqcrq, Klf4, Slc6a16, Actl7b, Or51d1, Lims2, Rgs8, Tmem179b, Slc35f4, Spink8, Myo1e, Trpc7, Pon2, Ccnb2, Cgref1, Gpc6, Smagp, Tent5b, Slc47a1, F3, Slc6a14, Cldn6, Spata4, Bpifa3, Nox4,
Cul4b, Slc1a3, Eya2, Ppef2, Lax1, AKR1C4, Cbx7, Otud6a, Cdc42ep2, Ston2, Krt18, C9ORF135, Fbxw4, Krt7, Cdkn2a, Prkaa2, Ripk4, COMMD3-BMI1, Fblim1, Sap30bp, Npas2, Fam181b, Nudt6, Tom1l1, Lama4,
OR1L6, Il16, Tom1, Fcer1g, Pla1a, Lysmd3, Nkain2, Slc4a1ap, Bspry, Klf6, Tssc4, Or4k2, Pnoc, Trat1, Fshr, Smtn, Necap2, Cpne2, Aebp1, Hrh2, Epor, Pgm2, Itga1, Fos, Krt40,
Tpsg1, Gfpt2, Syce1, ZNF778, Lrriq4, Slc25a18, Top2a, Cdc6, Frmpd2, Cox4i2, Micos10, Vwa3a, Casp7, Rgma, Or10c1, Svbp, Lcn6, Ctla4, Amacr, Actl9, Dapk2, Ccdc134, Slc46a2, Twsg1, Nemp2,
Syt8, Il1r1, Tspan10, Bnip2, Trib3, Spns3, Aspn, Ambn, Zfp354a, MRGPRX4, Cep57l1, Kdm6a, Pcdhga6, Taar5, Ugt1a1, Wdr86, Gpr142, Ttll6, Ccr8, Epsti1, B3gat2, Fsd2, Zdhhc11, Ptcra, Rangrf,
Prss33, Slc39a1, C1qtnf3, Taar9, Tcp11l2, Prox1, Ube2z, Psmb8, C4ORF36, Rassf1, Dclre1b, Zfp551, Gpx7, CSHL1, Mkrn1, Sema3g, Hrh4, Fxyd1, Krcc1, Adarb2, Foxd1, Tinagl1, Ltbp2, Aqp7, Zxdc,
Uhrf1, Nt5c, Pcdhga7, Hk3, Surf6, Ucp1, Tmem95, Tmem237, Pck2, Mcoln2, Or52i2, Fer1l5, Calml4, Glce, Nupr1, C3ar1, Tap2, Cldn4, Zpld1, Tmem53, C7ORF25, Plac1, Gdf2, Lif, Gtsf1l,
Myom3, Cyyr1, Smtnl2, C3ORF52, ZNF286A, Txnrd2, Col8a2, LOC100129924, Cntnap3, Lbr, Kcne5, Unc5d, Pnliprp2, DEFB116, Cd300e, Zbtb8a, Smc1b, Suclg2, Lcn10, TAS2R16, Ano2, Lpar5, Plcxd3, Dennd10, Mrgprx2,
ZNF7, Icam2, Maob, Ifne, Rlbp1, Lrrk2, Nek8, Rbbp8, Cst11, Cav3, Rbm39, Fancc, Rbm4b, Osgep, Pcca, Gemin4, Apobec4, Ankrd44, Bicdl2, Slc12a7, OR5J2, Hoxb1, Hacl2, Stoml3, Xrra1,
Npff, Tmem119, Themis, Samd11, Dapl1, Ppie, Foxf2, Mesp1, Gnat2, Nfkbil1, Osr1, Pde6a, Rhoh, Crisp2, C2ORF73, Exoc6, Arhgap42, Ccn5, Ston1, Gpr15, Tdp1, Tmem164, Epha2, Csta1, Pf4,
Anpep, Slc25a35, Lamp3, Crybb2, Opn3, Lyg1, Cldn10, Smad2, Dmbt1, Zbtb8b, Cd19, Cav1, Fgd6, Omp, Tbc1d21, Gsg1, Gask1b, Nsmce4a, Emcn, Col8a1, Lgsn, Txndc2, Fancl, Pou5f1, Trpv4
